20 iModulon
Methylotuvimicrobium buryatense 5GB1, iModulonDB, dataset modulome

Category: Uncharacterized
Method: independent component analysis of an RNA expression compendium
Expression variance explained: 0.69%

Member genes:
- EQU24_RS00185: hypothetical protein [Replication, recombination and repair]
- EQU24_RS01150: hypothetical protein
- EQU24_RS01765: DUF504 domain-containing protein [RNA processing and modification]
- cobS (EQU24_RS05320): adenosylcobinamide-GDP ribazoletransferase [Coenzyme transport and metabolism]
- EQU24_RS06205: hypothetical protein
- urtB (EQU24_RS08455): urea ABC transporter permease subunit UrtB [Amino acid transport and metabolism]
- EQU24_RS08830: transposase [Replication, recombination and repair]
- EQU24_RS11970: hypothetical protein [Secondary metabolites biosynthesis, transport, and catabolism]
- EQU24_RS14755: hemerythrin domain-containing protein [Function unknown]
- EQU24_RS15150: hypothetical protein
- EQU24_RS20980: ISAs1 family transposase [Replication, recombination and repair]
